Bloom syndrome
Mus musculus, Rat Genome Database disease ontology annotations

A syndrome characterized by sun sensitivity, short stature, predisposition to the development of cancer and genomic instability.

Identifier: DOID:2717
Synonyms: BLM; BLM-RELATED CONDITION; Bloom's syndrome; Bloom-Torre-Machacek syndrome; BLS; BS
Parent terms: is a autosomal recessive disease; is a DNA Repair-Deficiency Disorders; is a Microcephaly, Growth Restriction, and Increased Sister Chromatid Exchange
Evidence codes: IAGP association of genotype and phenotype; ISO sequence orthology

Genes annotated directly (4):
- Nsmce2 (NSE2/MMS21 homolog, SMC5-SMC6 complex SUMO ligase): IAGP from MouseDO
- Blm (Bloom syndrome, RecQ like helicase): IAGP from MouseDO; ISO from OMIM; ISO from ClinVar PMID:10069810; 3 more
- Lig1 (ligase I, DNA, ATP-dependent): ISO from ClinVar PMID:17576681
- Ung (uracil DNA glycosylase): ISO from CTD PMID:2106500
